Organism: Rattus norvegicus
Source: Rat Genome Database disease ontology annotations
Evidence codes: ISO sequence orthology

Genes annotated directly (1):
- Pde11a (phosphodiesterase 11A): ISO from CTD; ISO from OMIM; ISO from ClinVar PMID:16767104

Disease: primary pigmented nodular adrenocortical disease 2
A primary pigmented nodular adrenocortical disease that has material basis in heterozygous mutation in the PDE11A gene on chromosome 2q31.2.
Identifier: DOID:0070547
Synonyms: adrenal Cushing syndrome, due to PPNAD2; Pigmented Micronodular Adrenocortical Disease, Primary, 2; PPNAD2
Parent terms: is a autosomal dominant disease; is a primary pigmented nodular adrenocortical disease
